Gene list: QGP1-pancreas
Species: Homo sapiens
Database: Enrichr library Achilles fitness
Set type: genes whose shRNA knockdown changes the fitness of a cancer cell line more than in other lines
Resource: http://www.broadinstitute.org/achilles

Fitness increased (180):
ACTB, ACYP1, AKNA, ANAPC16, ANK1, ARCN1, ARF4, ARPC1B, ARPIN-AP3S2, ARSF, ATP2C1, ATP5MC3, ATP6V0C, AUP1, AURKB, BCCIP, BLOC1S5-TXNDC5, CASP8AP2, CCR10, CD79A, CDC40, CDC5L, CETN3, CHRNB2, CHST12,
CIB3, CLNS1A, CLTA, CNNM4, COPA, COPZ1, CRMP1, CXCR1, CXCR6, CYP2A13, DCT, DDX18, DDX19B, DHX37, DLX1, EEF1A1, EFTUD2, EIF2B3, ELP4, ERBIN, EXOSC1, F3, FADS6, FBN2, FKBP9,
FKBP9P1, FOXO3, FOXO3B, FRAS1, FUBP1, GABRA3, GALNT13, GPS1, GRIN3A, GTPBP4, GUCY2C, GYS2, HAUS1, HES6, HMGB1, HNRNPL, HRG, IK, INTS4P1, INTS4P2, IRF2BP2, KCMF1, KDM3A, KIF20A, KLRC3,
LARS1, LRRFIP2, LSM3, LSM4, LUZP4, LYPLAL1, LYRM7, MC3R, MED14, MXRA5, MYL12A, MYL12B, MYOC, NACA2, NACA4P, NAT10, NCLN, NGF, NIFK, NONO, NUCKS1, NUMBL, NUP205, NUP93, OGDH,
OR56B1, OTUD7A, PAFAH1B1, PARP6, PCYOX1, PDCD1, PDCD1LG2, PDHA2, PFN4, PGF, PKD2, PLA2G7, PMPCB, POLE, POLR2A, POLR2E, PPP2R2A, PPP2R2D, PRB4, PRCC, PSMA2, PSMA4, RBM17, RBM5, RBM8A,
RFC4, RHOT2, RNF168, RNPEP, RPP38, SCN2A, SEC13, SF3B1, SF3B4, SFTPB, SFXN2, SGO1, SLC16A12, SLC16A6, SLC25A12, SLC28A2, SLC2A11, SMC2, SNRPB, SOS2, SPOCK3, SPSB1, SRRT, SRSF3, SRSF7,
ST8SIA2, SUPT6H, SYT13, SYT4, TAF2, TAS2R14, TBL3, TCOF1, TFRC, THRAP3, TMPO, TOP2A, TPST2, TRAF3, TRHR, TUBB, TXNDC5, UBE2D3, UGT2A1, UHMK1, VCP, VPS28, WHR1, WNT4, ZCCHC3,
ZMAT2, ZNF417, ZNF557, ZNF672, ZNF707

Fitness decreased (89):
- ACKR5 (atypical chemokine receptor 5)
- AGTR1 (angiotensin II receptor type 1)
- ALDH9A1 (aldehyde dehydrogenase 9 family member A1)
- AP4S1 (adaptor related protein complex 4 subunit sigma 1)
- ARHGAP15 (Rho GTPase activating protein 15)
- BRWD1 (bromodomain and WD repeat domain containing 1)
- CCND1 (cyclin D1)
- CD7 (CD7 molecule)
- CLCNKB (chloride voltage-gated channel Kb)
- CLK3 (CDC like kinase 3)
- CLSTN2 (calsyntenin 2)
- COG2 (component of oligomeric golgi complex 2)
- CPLANE2 (ciliogenesis and planar polarity effector complex subunit 2)
- D2HGDH (D-2-hydroxyglutarate dehydrogenase)
- DGKG (diacylglycerol kinase gamma)
- DIO2 (iodothyronine deiodinase 2)
- DLAT (dihydrolipoamide S-acetyltransferase)
- EFHD1 (EF-hand domain family member D1)
- ERBB2 (erb-b2 receptor tyrosine kinase 2)
- GABRB2 (gamma-aminobutyric acid type A receptor subunit beta2)
- GALNT6 (polypeptide N-acetylgalactosaminyltransferase 6)
- GAP43 (growth associated protein 43)
- GJA5 (gap junction protein alpha 5)
- GJB1 (gap junction protein beta 1)
- GPR143 (G protein-coupled receptor 143)
- GPR155 (G protein-coupled receptor 155)
- GRIN2A (glutamate ionotropic receptor NMDA type subunit 2A)
- GUK1 (guanylate kinase 1)
- HARS2 (histidyl-tRNA synthetase 2, mitochondrial)
- HCFC2 (host cell factor C2)
- HK3 (hexokinase 3)
- HNF4G (hepatocyte nuclear factor 4 gamma)
- HNRNPA0 (heterogeneous nuclear ribonucleoprotein A0)
- IL21 (interleukin 21)
- KCNK4 (potassium two pore domain channel subfamily K member 4)
- KDM1A (lysine demethylase 1A)
- KLK8 (kallikrein related peptidase 8)
- L3MBTL4 (L3MBTL histone methyl-lysine binding protein 4)
- LPAR4 (lysophosphatidic acid receptor 4)
- LYZL1 (lysozyme like 1)
- MEST (mesoderm specific transcript)
- MICA (MHC class I polypeptide-related sequence A)
- MLEC (malectin)
- MLKL (mixed lineage kinase domain like pseudokinase)
- MRPS28 (mitochondrial ribosomal protein S28)
- MT1F (metallothionein 1F)
- MXI1 (MAX interactor 1, dimerization protein)
- MYCBP2 (MYC binding protein 2)
- NAALAD2 (N-acetylated alpha-linked acidic dipeptidase 2)
- NPRL2 (NPR2 like, GATOR1 complex subunit)
- NQO1 (NAD(P)H quinone dehydrogenase 1)
- NSRP1 (nuclear speckle splicing regulatory protein 1)
- OR1G1 (olfactory receptor family 1 subfamily G member 1)
- OR2G3 (olfactory receptor family 2 subfamily G member 3)
- OR7C2 (olfactory receptor family 7 subfamily C member 2)
- PCDHB9 (protocadherin beta 9)
- PLSCR4 (phospholipid scramblase 4)
- POC1A (POC1 centriolar protein A)
- PPP1R3F (protein phosphatase 1 regulatory subunit 3F)
- PRKAR1A (protein kinase cAMP-dependent type I regulatory subunit alpha)
- PRKN (parkin RBR E3 ubiquitin protein ligase)
- PSEN1 (presenilin 1)
- PTGFR (prostaglandin F receptor)
- PTPA (protein phosphatase 2 phosphatase activator)
- RAP2C (RAP2C, member of RAS oncogene family)
- RBP2 (retinol binding protein 2)
- RICTOR (RPTOR independent companion of MTOR complex 2)
- RNF146 (ring finger protein 146)
- SATL1 (spermidine/spermine N1-acetyl transferase like 1)
- SGCB (sarcoglycan beta)
- SHC4 (SHC adaptor protein 4)
- SIAE (sialic acid acetylesterase)
- SLC10A4 (solute carrier family 10 member 4)
- SLC25A27 (solute carrier family 25 member 27)
- STARD8 (StAR related lipid transfer domain containing 8)
- STX4 (syntaxin 4)
- TADA3 (transcriptional adaptor 3)
- TAF4 (TATA-box binding protein associated factor 4)
- TCN2 (transcobalamin 2)
- TEC (tec protein tyrosine kinase)
- TENM1 (teneurin transmembrane protein 1)
- THAP12 (THAP domain containing 12)
- TMEM209 (transmembrane protein 209)
- TNS3 (tensin 3)
- TRUB2 (TruB pseudouridine synthase family member 2)
- UBE3B (ubiquitin protein ligase E3B)
- UBL4B (ubiquitin like 4B)
- UBQLN4 (ubiquilin 4)
- VPS13B (vacuolar protein sorting 13 homolog B)
